Set: HCC38
Species: Homo sapiens
Database: Enrichr library DepMap WG CRISPR Screens Sanger CellLines 2019
Set type: genes whose CRISPR knockout reduces the fitness of a cancer cell line
Resource: https://depmap.org/

Genes (394):
ACO2 ACTR1A ACTR8 ADAR ADH5 AKR1D1 AKTIP ALG6 ANLN APC APIP ARHGAP11A ARHGAP11B ARL8B ARMC10 ARPC3 ATF2 ATL2 ATP5F1B ATP5F1C ATP5MGL ATXN7L3 B3GALT4 BDP1 BIRC2
BORA BRD2 BRD8 BTF3L4 C2orf76 CACYBP CAND1 CASTOR3P CCAR1 CCDC86 CD8B CDK12 CDK5RAP3 CENATAC CEND1 CENPT CEP192 CEP55 CFAP20 CFHR3 CHAC2 CHM CIP2A CIT CKS2
CLASRP CMKLR2 CMTR1 CNEP1R1 CNOT1 CNOT9 CNTN1 COMMD8 COX20 CPSF4 CSDE1 CSTF1 CTDNEP1 CUL1 CUL4B CWC25 DCLRE1B DDA1 DEFB103B DEFB123 DEFB128 DEFB4A DEPDC1 DHX35 DNAJA1
DNMT1 DPPA3 DSTN DTWD1 E2F6 EAPP EDDM3B EEF1G EEF2KMT EIF1AY EIF2B1 EIF3H EIF4A2 EIF4B EIF4G1 EIF4G2 ELP5 ELP6 ENPP3 ERCC6-PGBD3 ESCO2 EXOG EXTL3 FADD FAHD2A
FAHD2B FAM25A FAM86C1P FAM91A1 FAR2 FBLIM1 FCER1A FCGR1A FDPS FECH FNBP4 FOSL1 FOXK1 FRG2B FXN GAPDH GGNBP2 GGT1 GLRX3 GLRX5 GMNN GPHRA GPR161 GSAP GSK3B
GTF2H2 GTF2H3 GTF2H4 GTF3C3 GTSE1 H2AC12 H2AX H2AZ1 H2BC18 H2BC21 H2BC5 H3C1 H3C15 H4C14 HAPLN2 HBS1L HCN2 HERC1 HIGD1A HIGD2A HMGB1 HMGN5 HNRNPF HSBP1 HSCB
HSP90B1 HSPD1 HSPE1-MOB4 HUS1 HYDIN IFNE IGLON5 INS INTS10 INTS12 IPO7 IREB2 ISY1-RAB43 KANSL1 KAT2A KCTD9 KDM2A KIF14 KIF20A KIF22 KIFBP KMT5A KNSTRN KPNA4 KRTAP12-4
KRTAP19-6 KRTAP4-7 KRTAP4-8 LCE2B LCE3D LEMD2 LENG1 LGALS9 LIN28A LLPH LMNA LMNB1 LSM10 LSM12 LSM14A LYRM7 MAP3K7 MBNL1 MBTPS2 MCL1 MCTS1 MED1 MED19 MED26 MED29
METAP1 METTL3 MIS18BP1 MIX23 MMS19 MOB4 MPPE1 MRGBP MRPL50 MRPS18C MT1B NACA NEK2 NIPBL NME2 NOC4L NOP2 NOTCH2NLA NSUN7 NT5C3A NT5DC1 NUP58 NXF1 NXF2 OGA
OLA1 PA2G4 PAF1 PAXBP1 PDCD6IP PDCL3 PFDN1 PFDN5 PGAM1 PGBD3 PLAC9 PNISR POLE3 POLR1E POLR2M PPP1R14B PPP2CA PPP2R3C PPP4R3A PPP6R3 PQBP1 PRDX3 PRKACA PRKAG1 PRP4K
PRPF39 PSMG1 PSMG2 PTK2 PTMS RAB40A RAD9A RALBP1 RANBP2 RAP1A RAP1B RASA4B RBM10 RBM28 RBM44 RBM48 RBM7 RCN1 RDM1 REV3L RFPL2 RFPL4A RLIM RNF103-CHMP3 RNF145
RNF168 RNF4 RNF8 RPAIN RPL26L1 RPL39L RPS19BP1 RRAGC RTCB RTEL1 RTN4IP1 S100A7A SART1 SASS6 SC5D SCAF4 SELENOK SFR1 SHOC2 SLC25A33 SLC25A38 SLC25A5 SLC26A3 SLC30A9 SLC6A8
SLTM SMAD2 SMIM3 SMS SNAP23 SNRPC SOX9 SPAG5 SREK1IP1 STX4 STX5 SUCLA2 SUMO1 SUPT20H SUZ12 SVBP TACC3 TAF1D TAF2 TAF5 TAF8 TBL1XR1 TCEAL7 TCERG1 TCP11X2
TDP1 TGFBR1 TIMM17A TIMM22 TLK2 TMEM123 TMEM242 TMEM92 TMSB15A TOMM20 TOR1AIP2 TPTE2 TRA2B TRAF2 TRAPPC4 TRIM37 TRIM77 TRIQK TRMT11 TRNAU1AP TTF1 TVP23C TVP23C-CDRT4 TXK TXNRD1
UBA3 UBA6 UBE2D2 UBE2N UBE2S UBE2W UBE3A UGT2B15 UQCRH UROD USP1 USP18 UTP23 VOPP1 VRK1 VTI1B WAPL WBP1 WDR46 WDR73 WDR74 WFDC9 WWTR1 XAGE3 XPOT
YEATS4 YPEL5 YWHAE YY1 ZBTB12 ZC3H3 ZFC3H1 ZFP36L1 ZFR ZMAT5 ZNF141 ZNF143 ZNF2 ZNF273 ZNF285 ZNF559 ZNF567 ZNF85 ZNHIT1
